Organism: Danio rerio
Source: FishEnrichr library GO Biological Process GeneRIF Predicted zscore
Set type: genes predicted for the term from their co-expression with genes already linked to it

Genes (56):
zic3, avpr1ab, tmem41b, gcgrb, cxcr2, ldb2a, pou4f2, sox18, vamp2, ifng1r, msi2b, atp6v1h, scube1, aicda, pth4, appb, tcf7l2, cyp21a2, atp6v1aa, cyp19a1a, kif5aa, c1qtnf4, appa, draxina, ly86,
LOC100149700, fgf1a, zic1, smad7, kctd12.1, clstn1, pth1b, asic1a, ndr2, npas4a, zic2a, mboat4, nsfa, nr5a1a, sim1a, atp6v1b2b, kidins220b, spred2b, slc4a1b, nr4a3, fez1, slit2, pcdh15a, stmn4, flot1a,
celf2, hsp90aa1.2, atp6v0cb, hcrt, cds2, hsp70.3

Gene set: glycoprotein transport (GO:0034436)
